Transcription factor: ZNF391 (zinc finger protein 391)
Species: Homo sapiens
Database: ChEA3 tissue library, skin
Content: genes co-expressed with the factor in samples of this tissue

Co-expressed genes (300):
MYL6BP1, CCNQP1, CCNQP2, RP11-438P9.1, RP11-815I22.1, NANOGNBP2, LINC03041, ZSCAN12P1, NIFKP6, RP11-513D4.1, RP11-301M17.2, EEF1DP8, SPACDR, NUTF2P6, NUS1P3, IFT70A, RP11-640M9.4, GOLGA8DP, H3-4, TAS2R5, MED28P5, PRM3, RARS1P1, RP11-451O13.1, SLC10A4,
RP3-468K18.6, SHBG, TAS2R15P, ARL6IP1P1, MACROD2, PA2G4P3, RP1-136J15.5, RP11-1212A22.7, TCTN2, RP11-363H12.1, TSPYL3, RP11-132M7.2, RP11-764I5.1, KRT18P60, FANCE, LYRM7, TCL1B, CDC25C, GOT2P2, SYNGR3, HSPB3, RP1-212G6.4, RP11-12D5.5, PRDM5, AC087392.1,
RP11-51L5.7, RP1-223D17.1, PPIG, ARMC10P1, RP11-500M8.6, RP11-409K15.1, RP4-612C19.2, RP11-578F21.3, RP11-278I4.1, RP11-213G2.3, ATP5PBP2, AC006509.4, RUNX1T1, TMEM170A, UBL4B, CTB-1144G6.5, RNF138, RGS17P1, CPB2, PSMD7P1, TUBB4BP3, RPA4, RP11-587D21.1, CATSPER2P1, PIGHP1,
KRAS, SRP72P2, EEF1AKMT2, NKAPP1, RP11-38G5.3, AC093106.6, ADPRM, ZNF677, CDC7, NPHS1, RP11-478C6.6, EFHB, PSMD5, IRAK1BP1, DNAAF11, PIWIL2, BTBD8, SLC30A9, RP11-1042B17.1, JRKL, ZNF204P, GLB1L3, ZNF714, RP11-656G20.1, TERF2,
RP4-631H13.5, WEE1, PRPSAP1, RIMKLB, ZNF738, TMEM170B, AC004129.9, PEX11B, PCNP, CTA-351J1.1, RP11-401E9.3, ZNF90, RPL21P71, RP11-215A21.2, FCF1P2, SRRM1, RP4-612C19.1, VBP1, SEH1L, ZNF2, KLF2P2, ZNF300P1, DZANK1, SCB-64M4.1, CAPZA2,
MAT2B, AC073465.2, CTC-359D24.3, MYLK4, HMGN1P35, CRYZL1, EXOGP1, REST, SLC5A7, MTND4LP7, SERBP1P3, ZFAND6, RNF2, RP1-278E11.3, KIF17, PPP6C, UBA52P5, KRT8P14, MTND3P23, DPPA2, NAP1L2, PANK1, MRPS31, SH2B2, FIRRM,
KLF4P1, ZNHIT6, STYX, IFNLR1, PPP1R2P2, ZNF550, BMP2KL, HMGN2P24, GPR27, ACRV1, C2orf69, ACAD11, RPL3P13, ABCB10, RPL31P2, NDE1P2, CAMLG, TPTEP1, ZKSCAN4, DBF4P1, RFX5, NDUFAF4, ABHD17B, SMIM14, AL355480.1,
ST13P14, OR9Q1, NANOG, KYAT1, VIL1, AC004159.1, TRAPPC6B, RAVER2, NMD3, EIF4E, ANKRD46, GABRR3, RP11-592N21.1, PTPN2P1, IGF2BP2, SELENOT, NKAP, UBE2D1, MRPS31P5, FAM153A, SEC11A, ZNF24, HESX1, SUMO2, MAP4K3,
TMEM97, ARL6IP6, OARD1, ZNF253, CACUL1, RPL39P5, LSM14A, OR7E148P, COPS5, DBIP1, RP1-232L24.1, MUSK, VPS26A, PCDH11X, RP11-234N17.1, LBR, NR5A2, NDUFA5, SGSM1, TESMIN, ZNF69, AK4, YTHDF2, EIF4A1P8, HAUS6,
GNRHR, TMEM68, DBF4, FAM74A4, FAM162B, RP11-2A1.1, PPM1B, RP11-568G20.2, MMD, H1-12P, TMED2, SNAP47, BEX4, ATCAY, TRAF6P1, RASL11B, GRPEL2, TADA2A, ZNF486, TCERG1, ZNF772, PREPL, TMTC4, AC108925.1, AC006326.3,
STK26, OCLN, ZHX2, RP1-159A19.3, TTC9C, MPIG6B, SDHDP1, CD2AP, DRAXIN, ZNF736P1Y, RP11-718B12.1, XK, UBE2K, ZDHHC23, RPL23, MBTD1, MIDEAS, ZC2HC1A, ALG13, BOLL, PIWIL1, NVL, CCDC43, SIAH1, RMI1,
SINHCAF, VASH2, GPR63, GRM6, RP1-13D10.5, HOMER1, TRA2A, TMA16, MRS2, CA13, WNT9B, MLLT10, NPIPA3, GTF2IP1, LARP7, PPP1R12A, PCBD2, ZNF816, PTMA, CBR4, HNRNPH1, RP5-862P8.2, RALA, RP11-805L22.2, NUDT15
